# Painful Neuropathy

Organism: Mus musculus
Source: Rat Genome Database disease ontology annotations
Evidence codes: IEP expression pattern; IMP mutant phenotype; ISO sequence orthology

Genes annotated directly (10):
- Tnf (tumor necrosis factor): IEP PMID:18394803; IMP PMID:10825476; ISO PMID:11376190; 1 more
- Thbd (thrombomodulin): ISO from CTD PMID:27474498
- Cdk5 (cyclin dependent kinase 5): treatment, ISO PMID:24659417
- Tlr4 (toll-like receptor 4): treatment, IMP PMID:18615568
- Grin2a (glutamate receptor, ionotropic, NMDA2A (epsilon 1)): treatment, ISO PMID:24659417
- Ccl2 (C-C motif chemokine ligand 2): IEP PMID:22721162; ISO PMID:15041200
- Ep300 (E1A binding protein p300): ISO PMID:23176208 | treatment, ISO PMID:23176208
- Grin2b (glutamate receptor, ionotropic, NMDA2B (epsilon 2)): ISO PMID:24659417
- Grin1 (glutamate receptor, ionotropic, NMDA1 (zeta 1)): ISO PMID:24659417
- Hmgb1 (high mobility group box 1): ISO from CTD PMID:27474498

Identifier: DOID:9004974
Parent terms: is a neuropathy; is a Pain
